legg-calve-perthes disease
Homo sapiens, Harmonizome dataset DISEASES Text-mining Gene-Disease Association Evidence Scores

An osteochondrosis that results_in death and fracture located_in hip joint. (Human Disease Ontology, DOID_14415)

Set type: disease
Association: gene-disease associations from automated text-mining of biomedical literature
Measurement: association by text-mining

Genes (28):
AMIGO2, PHIP, ACTG2, ERC1, RBBP9, F5, STAG2, TRPS1, PPT1, TFPI, PEPD, PROS1, F2, SERPINC1, MTHFR, EXT1, THBD, LAX1, IFI44L, COL2A1, COMP, IRF6, SOX9, SERPINE1, ACAN,
RNASEH2A, GBA1, CRP
